GO term: sodium:sulfate symporter activity
Species: Xenopus tropicalis
Database: Gene Ontology annotations
Description: Enables the transfer of a solute or solutes from one side of a membrane to the other according to the reaction: sulfate(out) + Na+(out) = sulfate(in) + Na+(in).
Identifier: GO:0015382
Synonyms: sodium:sulphate symporter activity
Parent terms: is a secondary active sulfate transmembrane transporter activity; is a solute:sodium symporter activity
Aspect: molecular function
Evidence codes: IBA biological aspect of ancestor; IEA electronic annotation

Genes annotated directly (2):
- slc13a1 (solute carrier family 13 member 1): enables, IEA; IBA
- slc13a4l (solute carrier family 13 member 4 like): enables, IBA
